# animal organ development (GO:0048513)

Organism: Rattus norvegicus
Source: miEAA, GO Annotations indirect mature

microRNAs (4):
- rno-miR-200a-3p
- rno-miR-200b-3p
- rno-miR-200c-3p
- rno-miR-429
